# LRIF1 (ligand dependent nuclear receptor interacting factor 1)

Organism: Homo sapiens
Source: ChIP-Atlas target genes
Method: ChIP-seq peaks within 1 kb of the transcription start site, averaged over public experiments; at most 1,000 genes are listed

Genes ranked by mean peak score (16):
RGPD2, RGPD1, MTRNR2L8, MTRNR2L2, MTRNR2L9, LRIF1, MTRNR2L6, MTRNR2L10, IFTAP, SPATC1L, ALKBH3, RAB3C, ZNF335, GTF3C5, CCZ1B, UPF2
